# rRNA 2'-O-ribose methylation guide activity

Organism: Drosophila melanogaster
Source: Gene Ontology annotations
Aspect: molecular function
Evidence codes: IMP mutant phenotype

Specifies the site of 2'-O-ribose methylation in an rRNA molecule by base pairing with a short sequence around the target residue.

Genes annotated directly (1):
- snoRNA:Me18S-C1968 (ncRNA): enables, IMP PMID:35648437

Identifier: GO:0030562
Parent terms: is a rRNA modification guide activity; is a RNA 2'-O-ribose methylation guide activity
